Organism: Mus musculus
Source: miEAA, GO Annotations indirect mature

microRNAs (15):
mmu-miR-149-5p, mmu-miR-1933-5p, mmu-miR-3059-5p, mmu-miR-3073a-5p, mmu-miR-466d-5p, mmu-miR-466i-5p, mmu-miR-466k, mmu-miR-466l-5p, mmu-miR-470-5p, mmu-miR-499-5p, mmu-miR-679-5p, mmu-miR-686, mmu-miR-692, mmu-miR-7b-5p, mmu-miR-881-3p

microRNA set: shelterin complex (GO:0070187)
